# hsa-miR-4734

Organism: Homo sapiens
Source: Harmonizome dataset TargetScan Predicted Conserved microRNA Targets
Set type: microRNA
Association: target gene-microRNA associations predicted using conserved miRNA seed sequences
Measurement: association by computational motif search

Genes (18):
- OPRL1 (opioid related nociceptin receptor 1)
- BIN1 (bridging integrator 1)
- GRIN1 (glutamate ionotropic receptor NMDA type subunit 1)
- SOX12 (SRY-box transcription factor 12)
- HOXC5 (homeobox C5)
- RFX7 (regulatory factor X7)
- CRISPLD2 (cysteine rich secretory protein LCCL domain containing 2)
- BLCAP (BLCAP apoptosis inducing factor)
- BAZ2A (bromodomain adjacent to zinc finger domain 2A)
- SYNGR1 (synaptogyrin 1)
- RARA (retinoic acid receptor alpha)
- FOXP4 (forkhead box P4)
- DUSP8 (dual specificity phosphatase 8)
- NFIX (nuclear factor I X)
- LOC100130705
- CUX1 (cut like homeobox 1)
- ACVR2B (activin A receptor type 2B)
- PARVA (parvin alpha)

Link: http://www.targetscan.org/cgi-bin/targetscan/vert_70/targetscan.cgi?mirg=hsa-miR-4734
